Disease: Sepsis
Species: Homo sapiens
Database: DisGeNET, all sources
UMLS: C0243026
Class: Disease or Syndrome

Score 0.3 or more (37):
- ADM (adrenomedullin)
- CASP3 (caspase 3)
- HMGB1 (high mobility group box 1)
- IFNG (interferon gamma)
- IL10 (interleukin 10)
- NOS2 (nitric oxide synthase 2)
- PROC (protein C, inactivator of coagulation factors Va and VIIIa)
- TLR4 (toll like receptor 4)
- TNF (tumor necrosis factor)
- MMP9 (matrix metallopeptidase 9)
- ANGPT1 (angiopoietin 1)
- CSF3 (colony stimulating factor 3)
- LBP (lipopolysaccharide binding protein)
- LTA (lymphotoxin alpha)
- MAPK1 (mitogen-activated protein kinase 1)
- MIF (macrophage migration inhibitory factor)
- NOS3 (nitric oxide synthase 3)
- TGFB1 (transforming growth factor beta 1)
- TGFBI (transforming growth factor beta induced)
- CXCR2 (C-X-C motif chemokine receptor 2)
- ADORA2A (adenosine A2a receptor)
- ADORA2B (adenosine A2b receptor)
- AGER (advanced glycosylation end-product specific receptor)
- CRP (C-reactive protein)
- F3 (coagulation factor III, tissue factor)
- ICAM1 (intercellular adhesion molecule 1)
- IFNA2 (interferon alpha 2)
- IL1B (interleukin 1 beta)
- IL1RN (interleukin 1 receptor antagonist)
- IL6 (interleukin 6)
- IL17A (interleukin 17A)
- SERPINE1 (serpin family E member 1)
- MAPK3 (mitogen-activated protein kinase 3)
- CCL2 (C-C motif chemokine ligand 2)
- STAT3 (signal transducer and activator of transcription 3)
- THBD (thrombomodulin)
- TLR2 (toll like receptor 2)

Score 0.1 to 0.3 (210):
C5AR1, F5, GPT, CFH, NOD2, ENTPD1, F2, C5, CAMP, EDN1, MTOR, NR3C1, RELA, ADIPOQ, IL22, APOA1, CEBPB, LEP, HDAC6, FAS, CAT, HSPD1, IL13, JAK2, MMP1,
NOS1, PLAT, SOD2, TFPI, SOCS1, PPARGC1A, BAAT, CASP9, CD40LG, CRH, GJA5, MMP2, SOCS3, MFN2, IRAK4, A2M, ADRB2, ALDH2, FASLG, ATP2A1, CASP8, CYP1A2, F7, F9, GRIN2A,
GSK3B, KLKB1, PLA2G4A, SELL, XDH, HDAC4, ADRA2A, ALAS1, ARG2, BAD, C3, C6, CAST, CASP6, CDKN1A, CEBPD, CPB2, CYP1A1, CYP2E1, CYP2J2, EIF2S1, EIF4E, EP300, ESR2, F11,
FGA, FYN, GFER, GHR, GHSR, IL12B, IRS1, LIPC, MT-CYB, NDUFB8, OTC, PRKCQ, RXRA, CCL5, CCL11, SOD1, SOD3, STAT1, SOCS2, EIF2B5, HTRA2, SLCO1B3, GHRL, SLC38A2, PPARGC1B,
MYLK, CXCR4, CYBB, ELANE, FOXP3, RAG1, NCF1, APC, BTK, EDNRB, GDNF, HLA-B, IL7R, ITGB4, G6PC3, ACTG2, ADA, AK2, ALB, ALOX12B, ANGPT2, ATP7A, BCL2, CALCA, CALML3,
CASP1, CD14, CD79A, CD79B, CTNNB1, CYBA, ECE1, EDN3, FCGR1A, GALT, HIF1A, MNX1, HMOX1, HRH1, IGHM, IGLL1, IL1A, IL2RG, CXCL8, IL18, ITGAM, LCN2, LIG4, LPP, MBL2,
MPO, MMUT, MYD88, MYH11, NCF2, NCF4, NFE2L2, NFKB2, GNE, NRTN, PDCD1, PGM3, PIK3CD, PIK3CG, PIK3R1, PLEC, PTX3, RAG2, RET, RMRP, SULT2B1, TCF3, TEK, TGM1, UROD,
VWF, WAS, WIPF1, CSRP3, IKZF1, SEMA3C, HYOU1, ADAMTS13, VPS13A, COTL1, SIRT1, LMOD1, ABCA12, CD274, BLNK, TLR9, TREM1, SAMD9, CHD7, LRRC8A, ALOXE3, DCLRE1C, CYBC1, FERMT3, IL33,
NLRP3, SDR9C7, CYP4F22, SEMA3D, PCSK9, BTBD8, NIPAL4, MIR146A, MIR21, LIPN

Score below 0.1, mostly text-mined (1206):
ACTB, CIRBP, PIK3CA, PIK3CB, GSDMD, ACE, SEPTIN1, GABPA, IFNA1, IFNA13, IL4, PPARG, MAPK8, SDC1, VEGFA, XRN1, MIR155, AQP5, AVP, AZU1, CD86, CSF2, F2R, IL7, ITGB2,
P2RX7, PRKAA1, PRKAA2, ROS1, S100A8, SPP1, TLR1, TNFRSF1A, CD163, RETN, COPD, MALAT1, MIR223, BCHE, VPS51, CAV1, CTLA4, HLA-DRA, HP, HRG, NFKB1, PRKAB1, PTGS2, S100A9, SAA1,
SELE, SFTPD, SMPD1, VCAM1, WNT5A, PROCR, HPSE, IL17D, HAMP, AKT1, ALK, APRT, CASP4, CD69, CRK, MAPK14, DECR1, FCGR3A, GSN, IFNB1, IL2RA, IRAK1, ISG20, MFAP1, MFGE8,
MMP8, PLA2G2A, REG1A, SAA2, SELP, TLR3, TXN, UCP2, AIMP2, KL, GRAP2, GDF15, AHSA1, RIPK3, IRAK3, PADI4, LY96, RNF19A, POLDIP2, MYDGF, IL27, NEAT1, MIR150, MIR23B, CCR2,
ACHE, ADAM10, AHSG, AMBP, BDNF, CFB, CHI3L1, EGF, FCGR3B, FN1, GAS6, GCG, CXCL1, CXCL2, HSPA4, IL2, MEFV, PC, PDE4B, PLA2G1B, PLG, PON1, S100B, SYT1, THPO,
EOS, SIRT2, SIRT3, C5AR2, MBL3P, TLR7, SIRT6, TRPM7, GORASP1, WNK1, TIRAP, MIR122, MIR126, MIR143, ADAR, AQP1, SERPINC1, ATP2A2, ATP5F1A, BAX, BPI, CARS1, CD19, CD80, CETP,
CST3, CTH, DPYD, DPYS, S1PR3, EZH2, FASN, FOXM1, FOS, FOSB, GJA1, GZMB, HOXD13, HSP90AA1, IGF1, IL5, IL15, IDO1, ITGAL, JUN, JUNB, JUND, KNG1, LGALS3, NR3C2,
MT-CO2, NDUFA2, PLAU, PLD1, PTEN, PTH, RELB, RPS6KB1, S100A1, CXCL12, SETMAR, SLC2A1, SOAT1, ABCC8, TAC1, TAT, TIMP1, TM7SF2, TNNI3, SCGB1A1, VDR, VIP, LAT2, PPM1D, BECN1,
TNFRSF6B, NR1I2, APLN, SPHK1, SQSTM1, PPIG, PPP6R2, NAMPT, FST, PLA2G15, PANX1, GP6, SMOX, ATG16L1, PPP6R3, ACSS2, CD177, SEMA6A, PINK1, SLC52A2, PDCD1LG2, KAT8, MINDY4, ACCS, HAVCR2,
ABCC11, PWAR1, PLB1, BTLA, RTL1, MIR142, MIR145, MIR25, MIR26B, HOTAIR, LOC100505909, MTCO2P12, LINC02605, GRK2, ALPL, AMPD1, APOC1, AQP3, ARG1, ARSA, B2M, BRCA1, C3AR1, CBS, CCK,
CD5L, CD22, CD38, CD44, CD59, CD74, CHRNA4, CHRNA7, CNR2, MAP3K8, COX8A, SLC25A10, CTNND1, CTSB, DNMT1, TSC22D3, DUSP1, EDNRA, ERN1, EWSR1, F2RL1, FCAR, FCGR2A, FCGR2B, FER,
FOXO1, FPR2, G6PD, GAPDH, GC, GFAP, GH1, GIP, GLP1R, GSR, GTF2H1, GTS, GZMK, HDLBP, NR4A1, HPX, HSPA1A, HSPA1B, TNC, CCN1, IL3, CXCR1, CXCL10, ITGAX, ITGB1,
LAG3, LAMC2, LDLR, LTF, SMAD2, MB, MMP13, MRC1, MYC, NOTCH1, TNFRSF11B, ORM1, P2RX4, P2RY1, PRKN, PENK, PF4, PFKFB3, PKM, PLAUR, POMC, PPARA, PPARD, PRKCA, PRKCB,
EIF2AK2, PSAP, PTMA, PTMAP4, RAC1, MOK, PRPH2, RPL17, CCL1, SELENOP, SLC11A1, SNCA, SSRP1, SYP, ADAM17, TACR1, TFAM, TGFBR2, TIMP2, TLR5, TMSB4X, TP53, TRPM2, TST, VIM,
VLDLR, TRPV1, YWHAZ, SLBP, PLA2G7, PLA2G6, PLA2G10, APOL1, MBTPS1, TNFSF13, FCMR, IL32, MSC, NTN1, CLOCK, KEAP1, SPATA2, DNM1L, STAM2, KLF2, KHDRBS1, MASP2, PARK7, KDM6B, STAB1,
SIRT5, TNFRSF13B, SLC39A14, DDAH2, NUP62, IL17RA, QPCT, HAVCR1, IL37, SETD2, HEBP1, DCTN4, CLEC1B, TNFRSF12A, IL23A, MEG3, APOM, ACE2, TRPV4, CLEC7A, PAGR1, MUL1, MAP1LC3B, GPR174, HSH2D,
TSLP, CHRFAM7A, HSPA12B, TAGAP, TRIM69, TICAM1, CBLL2, MIF-AS1, HCAR2, MIR125A, MIR15A, MIR17, MIR182, MIR193B, MIR608, C20orf181, LINC01672, OCLN, CASP12, RPL17-C18orf32, EMSLR, RN7SL263P, ABCF1, ABO, ACAT1,
ACR, ACP3, ACTA1, PARP1, ADRA1A, ADRA2B, ADRB3, AFP, AGRP, JAG1, AGT, AGTR1, AGTR2, AIF1, AKR1B1, ALOX12, ALOX15, AMH, AMPD2, AOAH, APCS, APOB, AQP8, AQP2, AQP4,
AQP9, ARRB2, STS, ASS1, ATF3, ATP6V0A1, BCKDHA, CCND1, BCL6, CEACAM1, PRDM1, BLVRA, BRS3, BUB1, BYSL, TSPO, SERPING1, CALR, CASP5, CD3D, CD247, CD27, CD28, CD34, CD40,
CD68, CDH5, CDK9, CDKN1C, CETN1, CGA, CHIT1, CHRM3, CISH, CCR5, ACKR2, LTB4R, CNR1, COMP, COX5B, CP, CPB1, CPN1, CR1, CREB1, CREBBP, CRIP2, CRMP1, CS, CSE1L,
CSRP2, CSTB, CCN2, CTSG, CTSZ, CX3CR1, CYP2C8, ECI1, DCR, DDT, DHX9, DEFA1, DEFB1, DEFB4A, DHCR24, NQO1, DIO1, DLD, DLG4, DNASE1, DPP4, SLC26A3, RCAN1, DUSP3, DUSP6,
EDA, S1PR1, EGR1, EPHA2, EIF4EBP1, ELAVL2, ELK3, ELK4, MARK2, ENG, ENO2, EPHB2, EPO, ERBB4, ESRRB, ETS2, EXTL3, F8, F10, F13A1, FABP4, FABP3, ACSL1, ACSL4, PTK2B,
FCGR1BP, FCN1, FCN2, FGB, FGFR1, FH, FOXO3, FLI1, FLII, FLNA, FLT3, FOSL2, FPR1, FSHMD1A, FTH1, GAST, FUT4, ACKR1, GALNS, GATA3, GBP2, GEM, GJA4, GLUL, GPR15,
GPR18, GPR42, GRK5, GPX3, GPX4, GRIN1, GRIN2B, GRP, GRPR, GZMM, HABP2, HBB, HCRT, HDAC2, NRG1, HMGCR, HMGA1, TLX2, HPRT1, HSD11B2, HSPA5, HSPB1, HSPE1, IAPP, IDE,
IFI27, IFIT3, IFN1@, IFNAR1, IFNAR2, IGFBP6, IGFBP7, IGHG3, IL3RA, IL4R, IL6ST, IL9, IL10RA, IL11, IL12RB1, IL16, IREB2, IRF1, IRF3, IRF6, ITGA2B, ITGA3, ITGB3, ITGB5, ITPR3,
KCNJ5, KCNJ8, KCNMA1, KDR, KIR3DL1, KIR3DS1, KLRC1, KPNA1, TNPO1, KRT18, LAMP1, LGALS1, LIM2, LIPE, LPA, LRPAP1, CYP4F3, LY6E, SH2D1A, SMAD3, MAS1, MAT1A, MC1R, MCL1, CD46,
MDK, MDM2, ATXN3, MMP3, MMP14, MMP16, MPST, MPZ, MSMB, MSN, MST1, MT2A, MT-CO1, MTHFR, MTTP, MUC2, NAP1L1, NCAM1, NDUFS3, NEDD4, NFATC3, NFE2, NHS, NID1, NPPB,
NPPC, NPR3, YBX1, NT5E, NTS, NR4A2, P2RX1, P2RX3, P2RX5, P2RY2, P2RY11, PAEP, PRDX1, PAWR, PBX3, PCSK1, CDK16, PDE2A, PDE4D, POLA1, SERPINF1, ABCB1, SERPINA1, PIGF, PIN1,
PITX3, PKD1, PLCG1, PLTP, PLXNB1, PNOC, POR, POU2F1, PPIA, PPP1R1A, PPP1R7, PTPA, PRF1, PRH1, PRH2, PRKACG, PRKCD, MAP2K3, PSPN, PROS1, MASP1, PSMD10, PSPH, PTPN1, PTPN11,
PTPRC, PTPRH, PVR, PVT1, PYGM, RAB1A, KDM5A, RBP4, OPN1LW, REL, REN, RFC1, RNASE1, RPL4, RPL9, RPS6KA3, RRBP1, RYR1, RYR2, S100A12, ACSM3, ATXN7, SCN1A, SCN10A, CCL4,
CCL20, SEA, SELPLG, SFRP1, SFTPB, SGTA, ITSN1, SLC2A4, SLC5A1, SLC5A2, SLC5A4, SLC7A2, SLC15A1, SLC16A2, SLC20A2, SLC22A1, SLPI, SMS, SOX10, SPI1, SPN, SPOCK1, SST, SSTR1, SSTR4,
ST2, SULT1E1, STXBP3, SYK, TAPBP, TCF21, TRBV20OR9-2, PRDX2, TEAD4, TERF2, TERT, TFDP1, TFF2, TFRC, TH, THBS1, CLDN5, TOP1, TOP2A, HSP90B1, TRAF6, HSP90B2P, TSC2, TYK2, UBA1,
UCHL1, UCP1, UPP1, UQCRFS1, UTRN, UVRAG, VTN, XBP1, XPO1, YY1, ZAP70, ZFP36, DNALI1, IL1R2, SCG2, TFPI2, ARHGEF5, GLRA3, HMGA2, TAM, H4C9, FZD4, H4C1, H4C4, H4C6,
H4C12, H4C11, H4C3, H4C8, H4C2, H4C5, H4C13, H4C14, ULK1, CAMK1, LGR5, MAPKAPK5, DENR, EIF3B, MARCO, TNK1, RIPK1, CRADD, TNFSF10, ADAM15, RAB11A, TNFRSF11A, IL18RAP, NRP1, CFLAR,
PROM1, ARHGEF7, MBD2, WASL, F2RL3, MAP3K14, ARTN, NMI, P2RX6, PCSK7, LPAR2, IL33R, XPR1, GPR55, S1PR2, KLF4, TMPRSS11D, GSTO1, AIM2, PICK1, ATG5, NAPSA, TBPL1, GOSR1, CIRSR,
BCAR1, GIT2, FARP2, TLK1, NR1I3, NR1H4, ACOT8, HDAC5, SMC4, NR1H3, EDIL3, RASGRP1, LRPPRC, BCAP31, EBI3, PSME3, MPHOSPH6, CALCRL, PRG4, RIDA, SPRY1, RAMP2, RAMP1, SIGMAR1, LILRB2,
TCIRG1, TLR6, TRIM22, MICU1, NOD1, DLC1, UBAC1, SLC9A6, SYNCRIP, KAT5, ATG7, ANP32B, OLFM4, TXNIP, PDPN, CAMKK2, CXCR6, CTCF, TNFSF13B, TRAF3IP2, NCKAP1, HCST, SUGT1, RALBP1, PRDX3,
STIP1, SDS, IL24, LILRB3, ESM1, CORO1A, ACKR5, ECD, STK38, MGLL, PUF60, AAK1, CILK1, NLRP1, P2RX2, SARM1, ABRAXAS2, RRS1, SULF1, NBEAL2, TMED3, ATP6V0A2, LPAR3, DDAH1, DAPK2,
CD2AP, SH3BP4, CADM1, GCA, TNFAIP8, ARIH1, SPATS2L, SETBP1, SENP6, FBXO3, FGF21, FOXD3, ACAD8, NOX1, BBC3, NAAA, IL36A, SIGLEC9, IL17C, SIT1, PDCD4, SGSM3, IGHV1-69, DLL1, HIPK2,
SENP1, IL19, NOP53, ADGRE2, TAX1BP3, NOX4, ATP6V0A4, AK3, SOST, TMED5, ASCC1, GLRX2, GAL, RMDN1, SAR1B, SDF4, ZNF580, PLEKHO1, HSPA14, CRBN, TLR8, SLC25A37, PLAC8, ISYNA1, TRMO,
GDE1, SUFU, UBASH3A, CYTL1, MIEF1, TOLLIP, EGLN1, UGT1A1, TRPM4, DYM, TENT5C, TUG1, ANO1, RMDN3, SPTLC3, ETNK1, SYBU, IFT122, IL26, ADCY10, SELENOS, HDAC8, PBK, TRPV5, PPAN,
DUSP22, FAM20C, ACKR3, AGTRAP, PNPLA2, ZNFX1, MTA3, RPTOR, CFAP97, IL21, LGR6, SAV1, GAS5, SLC39A8, TINAGL1, AZI2, ZDHHC6, P2RY12, CDK15, MARCKSL1, AACS, COLEC11, MAPKAP1, LILRA6, EFHD2,
MMEL1, CORO7, NLRX1, EHMT1, ADM2, DOK3, TNIP3, NAA25, ZC3H12A, WDR26, COL18A1, VOPP1, DOCK8, JAM3, CRISPLD2, TCHP, SYVN1, IL38, MFSD2A, UBASH3B, LRRCC1, SYS1, MYLK3, TIMD4, NAPRT,
PPP1R14A, PRRT2, CMTM7, C1QTNF1, C1QTNF3, FBXO32, TNFRSF13C, IL22RA2, SLC18B1, MRGPRX3, MRGPRX4, SLC16A10, LRRK2, H4C16, MTFMT, CD300LB, TIPE1, SCLT1, GPR151, MAGEC3, FUNDC1, BPIFA2, CTCFL, RSS, OR2AG1,
PTGR2, IL34, CD300LF, IL23R, RMDN2, ZFP1, MARCHF10, OXER1, SGMS2, MCEMP1, NRK, GPRC6A, IPMK, TAB3, MRGPRX1, OR10A4, CLEC4D, STING1, TREML1, IRGM, PWAR4, NDUFS7, ASPG, IL31, MIR130B,
MIR140, MIR141, MIR148A, MIR152, MIR181A2, MIR184, MIR187, MIR191, MIR199B, MIR19A, MIR200A, MIR210, MIR211, MIR216A, MIR23A, MIR27A, MIR27B, MIR29A, MIR29B1, MIR29B2, MIR30A, MIR30E, MIR31, MIR34A, MIR7-1,
MIR7-2, MIR7-3, MIR98, VN1R17P, ZFAS1, GPR166P, MIR335, MIR346, MIR370, LNCR1, MIR375, H4C15, HNP1, MIR146B, MIR494, MIR495, MIR499A, MIR505, MIR483, UCA1, SFTPA1, PPAN-P2RY11, MIR590, DEFA1B, HULC,
SFTPA2, ACOD1, CDKN2B-AS1, ZGLP1, MIR300, MIR874, MIR297, CD24, DEFB4B, MIR1260A, MIR3165, TMX2-CTNND1, P2RX5-TAX1BP3, MIR4772, PGR-AS1, MIR6835, MIR7110, THRIL, LOC102724560, LOC102725035, ERICD, PERCC1, NKILA, LARP1BP2, RNU6-392P,
LOC107987462, H3P7, H3P24, H3P47, H3P22, H3P40
